Organism: Danio rerio
Source: Gene Ontology annotations
Aspect: biological process
Evidence codes: IBA biological aspect of ancestor; IMP mutant phenotype

Genes annotated directly (2):
- pou5f3 (POU domain, class 5, transcription factor 3): acts upstream of or within, IMP PMID:11861475
- tbx6 (T-box transcription factor 6): involved in, IBA

Further genes annotated to more specific terms (57):
- adamts16 (ADAM metallopeptidase with thrombospondin type 1 motif, 16)
- afap1l2 (actin filament associated protein 1 like 2)
- arhgef19 (Rho guanine nucleotide exchange factor 19)
- bbs9 (Bardet-Biedl syndrome 9)
- ccdc85b (coiled-coil domain containing 85B)
- ccdc88c (coiled-coil and HOOK domain protein 88C)
- cdh1 (cadherin 1, type 1, E-cadherin (epithelial))
- cdh13 (cadherin 13, H-cadherin (heart))
- cdh15 (cadherin 15, type 1, M-cadherin (myotubule))
- cdh2 (cadherin 2, type 1, N-cadherin (neuronal))
- cdh28 (cadherin 28)
- cdh30 (cadherin 30)
- cdh31 (cadherin 31)
- dlx5a (distal-less homeobox 5a)
- dlx6a (distal-less homeobox 6a)
- efhc2 (EF-hand domain containing 2)
- fat1a (FAT atypical cadherin 1a)
- fgf8a (fibroblast growth factor 8a)
- foxc1a (forkhead box C1a)
- grhl3 (grainyhead like transcription factor 3)
- hand2 (heart and neural crest derivatives expressed 2)
- hoxb1b (homeobox B1b)
- htt (huntingtin)
- lmx1bb (LIM homeobox transcription factor 1, beta b)
- mab21l2 (mab-21-like 2)
- mib1 (MIB E3 ubiquitin protein ligase 1)
- neo1a (neogenin 1a)
- neurod4 (neuronal differentiation 4)
- nid2a (nidogen 2a (osteonidogen))
- nin (ninein (GSK3B interacting protein))
- nkd1 (NKD inhibitor of WNT signaling pathway 1)
- pals1a (protein associated with LIN7 1, MAGUK p55 family member a)
- pcdh19 (protocadherin 19)
- pcsk9 (proprotein convertase subtilisin/kexin type 9)
- phactr4a (phosphatase and actin regulator 4a)
- phactr4b (phosphatase and actin regulator 4b)
- pitx2 (paired-like homeodomain 2)
- plxna1a (plexin A1a)
- prickle1b (prickle homolog 1b)
- prkci (protein kinase C, iota)
- ptch2 (patched 2)
- scrib (scribble planar cell polarity protein)
- sema6ca (sema domain, transmembrane domain (TM), and cytoplasmic domain, (semaphorin) 6Ca)
- sfrp1a (secreted frizzled-related protein 1a)
- shha (sonic hedgehog signaling molecule a)
- si:busm1-71b9.3 (si:busm1-71b9.3)
- si:dkey-30c15.12 (si:dkey-30c15.12)
- smo (smoothened, frizzled class receptor)
- tdgf1 (teratocarcinoma-derived growth factor 1)
- tfec (transcription factor EC)
- tln1 (talin 1)
- vangl2 (VANGL planar cell polarity protein 2)
- vaspb (vasodilator stimulated phosphoprotein b)
- vax1 (ventral anterior homeobox 1)
- vax2 (ventral anterior homeobox 2)
- wnt11f2 (wnt 11, family member 2)
- zmp:0000000625 (zmp:0000000625)

GO term: morphogenesis of embryonic epithelium
The process in which the anatomical structures of embryonic epithelia are generated and organized.
Identifier: GO:0016331
Parent terms: is a morphogenesis of an epithelium; is a embryonic morphogenesis
Child terms with annotated genes: embryonic epithelial tube formation (34); neural plate morphogenesis (7); optic cup morphogenesis involved in camera-type eye development (20); establishment or maintenance of polarity of embryonic epithelium (2)
